Organism: Gallus gallus
Source: Gene Ontology annotations
Aspect: biological process
Evidence codes: IBA biological aspect of ancestor; IEA electronic annotation; IMP mutant phenotype

Genes annotated directly (2):
- KIF1BP (KIF1 binding protein): involved in, IBA
- SEMA3A (semaphorin 3A): involved in, IMP (occurs in axonal growth cone) PMID:18039974

Genes annotated directly: involved in, IEA (5):
- APP (amyloid beta precursor protein)
- EPHB2 (EPH receptor B2)
- MAP1A (microtubule associated protein 1A)
- PSEN1 (presenilin 1)
- ABCD2 (ATP binding cassette subfamily D member 2)

GO term: neuron projection maintenance
The organization process that preserves a neuron projection in a stable functional or structural state. A neuron projection is a prolongation or process extending from a nerve cell, e.g. an axon or dendrite.
Identifier: GO:1990535
Synonyms: neuron process maintenance; neuron protrusion maintenance; neuronal cell projection maintenance
Parent terms: is a neuron projection organization
